# Ganglioside GD3 (d18:1/24:0)

Organism: Homo sapiens
Source: Harmonizome dataset HMDB Metabolites of Enzymes
Set type: metabolite
Association: protein-metabolite associations by manual literature curation
Measurement: association by literature curation

Genes (41):
PIGX, PIGB, PIGH, GLTPD2, PIGC, PLEKHA8P1, PIGU, B3GNT5, GLTP, CPTP, ST8SIA1, PIGW, PIGS, PIGP, PIGO, PIGG, PIGA, CD1A, CD1E, B3GALT5, PLEKHA8, CD1C, PIGT, CD1D, PIGZ,
CD1B, NPC2, PIGY, GBGT1, GBA2, LBP, PIGL, GPAA1, PIGF, PIGN, PIGM, GM2A, PIGV, B4GALNT1, PIGK, PIGQ

Link: http://www.hmdb.ca/metabolites/HMDB04920
